# Ryuvidine

Organism: Homo sapiens
Source: Probes & Drugs

Targets (10):
- KMT2A (lysine methyltransferase 2A): biochemical pActivity 5.4
- CDK2 (cyclin dependent kinase 2): inhibitor; biochemical pActivity 6.7
- KMT5A (lysine methyltransferase 5A): inhibitor; biochemical pActivity 6.3; cellular pActivity 6.43
- REP: cellular pActivity 6.41
- MEN1 (menin 1): biochemical pActivity 5.4
- CDK4 (cyclin dependent kinase 4): biochemical pActivity 5.22; cellular pActivity 5.02
- RORC (RAR related orphan receptor C): biochemical pActivity 5.62
- CCND1 (cyclin D1): biochemical pActivity 5.22; cellular pActivity 5.02
- BLM (BLM RecQ like helicase): biochemical pActivity 4.89
- THRB (thyroid hormone receptor beta): biochemical pActivity 4.55
